Organism: Homo sapiens
Source: miEAA, NPInter precursor

microRNAs (1):
- hsa-mir-6766

microRNA set: RP11-363E6.3
